Organism: Homo sapiens
Source: Harmonizome dataset GeneRIF Biological Term Annotations
Set type: biological term
Association: gene-biological term associations from literature-supported statements describing functions of genes
Measurement: association by literature curation

Genes (14):
- ADCY5 (adenylate cyclase 5)
- AURKB (aurora kinase B)
- CDC42 (cell division cycle 42)
- CLTC (clathrin heavy chain)
- COIL (coilin)
- DNM1L (dynamin 1L)
- GNAI1 (G protein subunit alpha i1)
- HEXIM1 (HEXIM P-TEFb complex subunit 1)
- LBR (lamin B receptor)
- MAPK14 (mitogen-activated protein kinase 14)
- PRR14 (proline rich 14)
- SMN1 (survival of motor neuron 1, telomeric)
- VCP (valosin containing protein)
- VCPIP1 (valosin containing protein interacting protein 1)

Set: reassembly
